Organism: Homo sapiens
Source: miEAA, NPInter precursor

microRNAs (1):
hsa-mir-32

microRNA set: NONHSAG049247
